# unmethylated CpG binding

Organism: Canis lupus familiaris
Source: Gene Ontology annotations
Aspect: molecular function
Evidence codes: IEA electronic annotation; ISS sequence or structural similarity

Binding to uan nmethylated CpG motif. Unmethylated CpG dinucleotides are often associated with gene promoters.

Genes annotated directly (1):
- TLR9 (toll like receptor 9): enables, IEA; ISS

Genes annotated directly: enables, IEA (6):
TLR8, KMT2A, MBD1, KDM2A, KMT2B, TLR7

Identifier: GO:0045322
Parent terms: is a sequence-specific DNA binding
